Organism: Homo sapiens
Source: miEAA, miRPathDB GO Biological process mature

microRNAs (5):
- hsa-miR-124-3p
- hsa-miR-144-5p
- hsa-miR-146a-5p
- hsa-miR-223-3p
- hsa-miR-29a-3p

microRNA set: Rho protein signal transduction
